# Hair canal cell, Hair canal

Organism: Mus musculus
Source: CellMarker 2.0
Tissue: Hair canal
Condition: normal

Marker genes (1):
- Krt79 (keratin 79): experiment (PMID 34358453)

Papers: Troy/Tnfrsf19 marks epidermal cells that govern interfollicular epidermal renewal and cornification. Stem cell reports 2021 (PMID 34358453)
